RNA trimethylguanosine cap binding
Caenorhabditis elegans, Gene Ontology annotations

Binding to the trimethylguanosine (m(3)(2,2,7)-GTP) group located at the 5' end of some RNA molecules. Such trimethylated cap structures, generally produced by posttranscriptional modification of a 7-methylguanosine cap, are often found on snRNAs and snoRNAs transcribed by RNA polymerase II, but have also be found on snRNAs transcribed by RNA polymerase III. They have also been found on a subset of the mRNA population in some species, e.g. C. elegans.

Identifier: GO:0000341
Synonyms: RNA m2,2,7G cap binding
Parent terms: is a RNA cap binding
Aspect: molecular function
Evidence codes: IDA direct assay; IEA electronic annotation

Genes annotated directly (3):
- ife-1 (Eukaryotic translation initiation factor 4E-1;eIF-4F 25 kDa subunit): enables, IDA PMID:9553113; IEA
- ife-2 (Eukaryotic translation initiation factor 4E-2): enables, IDA PMID:9553113; IEA
- ife-5 (Eukaryotic translation initiation factor 4E-5): enables, IDA PMID:10744754; IDA PMID:12422237; IEA
